Transcription factor: Nr6a1 (nuclear receptor subfamily 6, group A, member 1) (part 1 of 3)
Species: Mus musculus
Database: UniBind robust binding sites
Method: ChIP-seq peaks with a well-placed motif match, within 1000 bases of a transcription start site; from most of the collection's experiments

Genes with a site, most supported first (6170):
Rb1cc1, ENSMUSG00000090031, Pcmtd1, ENSMUSG00000097797, Rrs1, Mybl1, Sgk3, Cops5, Cspp1, Lactb2, Eya1, Tmem70, Mir206, Lincmd1, Mcm3, Tram2, Gm28287, ENSMUSG00000102766, Ogfrl1, Sdhaf4, ENSMUSG00000102495, Lmbrd1, Ptp4a1, ENSMUSG00000102093, Bend6,
Dst, Gm38157, Arhgef4, Smim39, Fam168b, Plekhb2, Gm38049, Uggt1, Neurl3, Lman2l, Actr1b, Vwa3b, Inpp4a, ENSMUSG00000102231, Unc50, Coa5, ENSMUSG00000102650, Rev1, Rpl31, ENSMUSG00000091937, 1700066B17Rik, Il1r1, Il1rl1, ENSMUSG00000102676, Mrps9,
ENSMUSG00000041878, Tgfbrap1, Fhl2, ENSMUSG00000094497, Uxs1, ENSMUSG00000101395, Wdr75, Dnah7b, ENSMUSG00000101702, Myo1b, Gls, Hibch, Asnsd1, Gm28551, Asdurf, Ccdc150, Hspd1, Hspe1, ENSMUSG00000061863, Mars2, Plcl1, Satb2, ENSMUSG00000087022, ENSMUSG00000104310, 1700126A01Rik,
Maip1, Tyw5, Aox1, Orc2, ENSMUSG00000100202, Gm20257, Stradb, Trak2, Mpp4, Cdk15, Fzd7, ENSMUSG00000089276, Fam117b, Wdr12, Cyp20a1, Raph1, Nrp2, Eef1b2, Ndufs1, ENSMUSG00000098850, Gm13754, ENSMUSG00000100437, Fzd5, Idh1, Map2,
Kansl1l, Acadl, Bard1, Atic, ENSMUSG00000099707, Gm28818, Mreg, ENSMUSG00000094655, ENSMUSG00000093843, Smarcal1, Rpl37a, Tns1, Rufy4, Arpc2, Gm29358, Catip, Cnot9, Usp37, Rnf25, Stk36, Cyp27a1, Cryba2, Abcb6, Tuba4a, A630095N17Rik,
Chpf, Tmem198, Pax3, ENSMUSG00000100744, Agfg1, ENSMUSG00000093782, Gm29519, Slc16a14, Sp100, Gm17017, Cab39, ENSMUSG00000087538, Nucleolin, ENSMUSG00000073627, Dis3l2, Efhd1, Efhd1os, Gigyf2, Atg16l1, ENSMUSG00000103996, Usp40, Glrp1, ENSMUSG00000099848, 1700067G17Rik, Agap1,
Gm28721, Gm28199, Ube2f, ENSMUSG00000100253, Hes6, Gm19085, Gm29100, Ndufa10, Otos, Gpc1, Ankmy1, Dusp28, Capn10, Sned1, D2hgdh, Gin1, Ppip5k2, Gm37779, Zcchc2, Gm7160, Phlpp1, Gm20753, Mir3473f, Bcl2, Serpinb8,
Dsel, Gm28189, Nifk, Clasp1, Gm26080, Mir6346, Ralb, Gm27184, Tmem185b, Epb41l5, Gm37745, Ptpn4, Tmem177, Dbi, ENSMUSG00000101386, ENSMUSG00000101791, Ccdc93, Actr3, Slc35f5, Gpr39, Gm38301, Zranb3, R3hdm1, Mcm6, Dars1,
Yod1, Mapkapk2, Rassf5, Ikbke, Srgap2, Fam72a, Slc41a1, Slc45a3, Gm29103, Elk4, Lemd1, ENSMUSG00000101549, Klhdc8a, Nuak2, F730311O21Rik, Tmcc2, Dstyk, Pik3c2b, Ppp1r15b, Gm26616, Snrpe, Atp2b4, Gm37368, ENSMUSG00000103166, Gm28441,
Gm18970, Fmod, Btg2, Gm38140, Chit1, Cyb5r1, ENSMUSG00000096712, Gm37949, Ppp1r12b, Ube2t, Ptprv, Gm26642, Elf3, Rnpep, Lmod1, Gm28277, Nav1, Tmem9, Camsap2, Zfp281, Platr23, Gm24086, ENSMUSG00000097448, Gm22727, Gm37099,
ENSMUSG00000104145, Gm28556, Nek7, Dennd1b, Gm37045, Gm18553, Cfh, Glrx2, Rgs2, Pla2g4a, Ptgs2, Ptgs2os, Gm9687, Ptgs2os2, Edem3, Rnasel, C230024C17Rik, Rgsl1, Mr1, BC034090, Cep350, ENSMUSG00000102833, Tor1aip1, Tor1aip2, Axdnd1,
Soat1, Abl2, Tor3a, ENSMUSG00000049881, Rasal2, Gm24719, Gm36975, Gm24988, Gm37052, Serpinc1, Gm37634, Prdx6, Tnfsf4, Tnfsf18, Suco, Mir199a-2, Dnm3os, Prrc2c, Fmo1, Sell, Gm20743, Gm32569, 1700029M03Rik, Gm38190, Gm37860,
Adcy10, Gm18407, Creg1, Gm16565, Gm7626, Tada1, ENSMUSG00000104194, Gm37982, Mgst3, Rgs5, Ccdc190, Hsd17b7, 3110045C21Rik, Uap1, Atf6, ENSMUSG00000053925, Dusp12, Gm26620, Fcrlb, Fcgr4, Cfap126, Tomm40l, Ndufs2, Ppox, Dedd,
Pfdn2, Nit1, Usf1, Alyref2, ENSMUSG00000091993, ENSMUSG00000094668, Vangl2, Dcaf8, Pea15a, Tagln2, Fh1, Gm38146, Akt3, Cox20, ENSMUSG00000086350, Sccpdh, Ahctf1, ENSMUSG00000073486, Cdc42bpa, Gm38169, Psen2, Gm31728, Lin9, Gm38293, H3f3a,
H3f3aos, Tmem63a, Gm36961, Ephx1, Cnih4, Wdr26, Enah, Fbxo28, Gm37542, BC085271, Dusp10, 1700056E22Rik, Gm37223, Gm37800, Gm38358, Mtarc1, Mtarc2, Gm34882, Bpnt1, Eprs1, ENSMUSG00000097261, 9630028B13Rik, Gm26169, Ptpn14, Angel2,
ENSMUSG00000097845, D730003I15Rik, Gm37168, Nenf, ENSMUSG00000102246, Ints7, Dtl, Lpgat1, Traf5, Gm26879, Rcor3, Gm10516, Gm37055, Kcnh1, Sertad4, Gm15867, ENSMUSG00000089158, Cd46, Mthfd1l, Akap12, Ccdc170, Esr1, Mtrf1l, Cnksr3, Gm21321,
Ulbp1, Ginm1, B430219N15Rik, Stxbp5, Rab32, Gm16577, Stx11, Plagl1, Fuca2, Gm32172, Gm37299, Adgrg6, ENSMUSG00000111888, ENSMUSG00000019865, Vta1, Gm47710, Gm47760, Txlnb, Gm20655, Abracl, Gm18942, Hebp2, Tnfaip3, Ifngr1, ENSMUSG00000110958,
Bclaf1, ENSMUSG00000069713, Mtfr2, Ahi1, Hbs1l, Sgk1, E030030I06Rik, Gm10825, ENSMUSG00000097012, Rps12, Gm23130, Slc18b1, Gm40614, Ccn2, Enpp1, Med23, Gm9767, Tmem200a, L3mbtl3, Gm18507, 9330159F19Rik, Cenpw, Trmt11, Hddc2, Gm47693,
Zup1, Rwdd1, Gm48045, Calhm6, Nt5dc1, ENSMUSG00000097742, Tube1, Fam229b, Rev3l, Traf3ip2os1, Slc60a2a, Slc16a10, Gtf3c6, ENSMUSG00000065870, Snord3a, Cdk19, ENSMUSG00000038491, Mettl24, Ak9, Zbtb24, ENSMUSG00000090708, Cep57l1, Sesn1, Foxo3, Afg1l,
Sec63, Scml4, ENSMUSG00000111171, Qrsl1, Rtn4ip1, Gm47388, Gm47017, Ascc3, Dcbld1, Nus1, Cep85l, Gm47641, Gm47917, Tbc1d32, ENSMUSG00000112327, Hsf2, 4930467K11Rik, Serinc1, Smpdl3a, Duxf3, Gcc2, Edar, Micu1, Dnajb12, Anapc16,
Ascc1, Tbata, Eif4ebp2, D830039M14Rik, Gm47595, Gm47594, Gm28447, Aifm2, Vps26a, Kifbp, ENSMUSG00000105203, Slc25a16, ENSMUSG00000088674, Ctnna3, Gm18777, Jmjd1c, ENSMUSG00000112619, 4930543I11Rik, Cabcoco1, Ank3, Mrln, Gm48022, Bicc1, Gm37438, Rsph14,
Rab36, Adora2a, Snrpd3, Gucd1, Gm26402, Cabin1, ENSMUSG00000112789, Ddt, Gstt3, Gm20441, Gstt2, Smarcb1, Zfp280b, Dip2a, Lss, Col6a1, Pcbp3, Gm35721, Slc19a1, Itgb2, Ube2g2, Dnmt3l, Gatd3a, Agpat3, Gm47992,
Rrp1, Hacl2, Syde1, ENSMUSG00000112021, Plpp2, Mier2, Madcam1, Tpgs1, Polrmt, Prss57, Gm48495, Gm17134, Sbno2, Atp5f1d, Midn, Cirbp, Efna2, Ndufs7, Apc2, 2310011J03Rik, Gm15124, Gm15123, Mex3d, ENSMUSG00000089228, Onecut3,
ENSMUSG00000104429, Atp8b3, Rexo1, Abhd17a, Gm29093, Mob3a, Izumo4, Dot1l, Oaz1, Sppl2b, Lsm7, Tmprss9, Diras1, Gm16099, Thop1, Dapk3, ENSMUSG00000053603, Apba3, Mrpl54, Cactin, Mfsd12, Fzr1, Nfic, Sirt6, Gm10778,
Zfp873, AU041133, ENSMUSG00000112110, Zfp938, Gm4924, Uqcc6, Glt8d2, Hcfc2, Txnrd1, Gm38560, Chst11, ENSMUSG00000112084, Slc41a2, Gm40723, Nopchap1, Aldh1l2, Washc4, Nuak1, Gm47962, Tcp11l2, Polr3b, ENSMUSG00000097309, Mterf2, Cry1, Abtb3,
Pwp1, Rtcb, Bpifc, Timp3, Gm19989, 1810014B01Rik, Hsp90b1, Ttc41, ENSMUSG00000092686, ENSMUSG00000054027, Gm48195, Gm30073, Nup37, Parpbp, Washc3, Dram1, Gnptab, Utp20, Nr1h4, Slc17a8, Scyl2, 1500026H17Rik, Actr6, Ikbip, Apaf1,
Slc25a3, Gm32468, Mir1931, Mir7688, Lta4h, Hal, Ntrn4it1, Gm48126, Nr2c1, Cep83, Cep83os, Gm48868, 2310039L15Rik, ENSMUSG00000074780, Gm47708, ENSMUSG00000117008, Gm48507, Dcn, ENSMUSG00000079183, Cep290, Tmtc3, Gm35722, Rassf9, Acss3, Ppp1r12a,
Nav3, E2f7, Gm23698, Gm48851, Bbs10, ENSMUSG00000112706, Glipr1, Glipr1l3, Caps2, Gm40765, Tbc1d15, ENSMUSG00000093404, Cnot2, Gm31593, Rab3ip, ENSMUSG00000112627, Cpsf6, Mdm2, Slc35e3, Nup107, Dyrk2, Gm33677, Gm47480, Cand1, Helb,
Mir763, ENSMUSG00000112716, Lemd3, Rassf3, Tbk1, Xpot, Avpr1a, Gm48878, Ppm1h, Tafa2, Gm47972, Avil, Cdk4, Agap2, Gm47200, Stac3, Shmt2, Stat6, Naca, Atp5f1b, Snord59a, ENSMUSG00000111947, Baz2a, Apon, Coq10a,
Ankrd52, ENSMUSG00000088393, Smarcc2, Mir8105, Myl6b, Esyt1, Gm29585, Suox, Pym1, Mmp19, Dnajc14, Rdh5, Gm31793, ENSMUSG00000087111, Sfi1, Drg1, Pik3ip1, Gm12592, ENSMUSG00000088519, Selenom, ENSMUSG00000088250, 4921536K21Rik, Dusp18, Slc35e4, Sec14l2,
Sf3a1, Ccdc157, Gm11958, Mtmr3, Gm11961, Ascc2, Ap1b1, Gas2l1, Gm25142, Xbp1, Urgcp, Ube2d-ps, Dbnl, Pgam2, Polm, Aebp1, ENSMUSG00000077524, Zmiz2, Gm22123, Snora9, Snhg15, Ccm2, Gm24000, Tns3, Hus1,
Upp1, Grb10, Egfr, Cep68, Slc1a4, Sertad2, Aftph, Lgalsl, Gm12037, Gm12050, ENSMUSG00000085803, Gm12055, Gm20456, B3gnt2, ENSMUSG00000092626, Commd1, Usp34, Sanbr, Rel, Bcl11a, Fancl, Ppp4r3b, ENSMUSG00000086725, Mtif2, Gm12092,
Rtn4, Gm12094, ENSMUSG00000087474, Kcnip1, Pank3, Rars1, Mat2b, Pttg1, ENSMUSG00000045877, Ttc1, ENSMUSG00000086686, Clint1, Adam19, Med7, Trim7, Cdk2ap1rt, Gm16170, Zfp62, Maml1, Hnrnph1, Zfp354a, Clk4, Msantd5l, Phykpl, Hnrnpab,
Nhp2, Xtbd1, Ube2b, Gm12204, Ppp2ca, ENSMUSG00000093006, Skp1, Gm12207, 9530068E07Rik, Hspa4, Aff4, Carinh, ENSMUSG00000082380, ENSMUSG00000081098, Slc22a21, P4ha2, Cdc42se2, Lyrm7, Hint1, Slc36a2, Slc36a1os, Slc36a1, Sparc, Atox1, Mfap3,
Fam114a2, Galnt10, Gm12249, Larp1, Faxdc2, Gm12247, Zfp39, ENSMUSG00000086063, Trim17, H2ac25, H2bc26, ENSMUSG00000106175, Iba57, Gjc2, Mrpl55, 2610507I01Rik, Arf1, Zkscan17, 4933439C10Rik, Flcn, ENSMUSG00000087249, Rai1, Srebf1, Alkbh5, Flii,
Shmt1, Tmem11, Natd1, Map2k3os, Aldh3a1, Gm45605, B9d1, ENSMUSG00000060808, Gm12273, Specc1, Ncor1, Cenpv, Snord49b, Snord49a, 2410006H16Rik, Trim16, Tvp23b, Pmp22, ENSMUSG00000085532, Mir6406, Ntn1, Ndel1, Rpl26, Pfas, Ctc1,
Per1, Rnf227, Kdm6bos, Wrap53, Trp53, Fxr2, Mpdu1, Mir1934, Cd68, Tnfsfm13, Tnfsf12, Zbtb4, Plscr3, Dhx33, Txndc17, 4933427D14Rik, Gm57849, Med31, 4930563E22Rik, Slc13a5, ENSMUSG00000086951, Mybbp1a, Cluh, Gm24211, Mettl16,
Mir6926, Gm22771, Gm28180, Hic1, Rtn4rl1, ENSMUSG00000106179, Rpa1, Smyd4, Serpinf1, Gm12336, Mir3971, Inpp5k, Crk, Dbil5, Gemin4, Gosr1, Blmh, Git1, Myo18a, Gm10277, Fam222b, Nek8, Tlcd1, ENSMUSG00000064540, Snord4a,
Rab34, Bltp2, Pigs, Unc119, Poldip2, Vma12, ENSMUSG00000080600, Lgals9, Wsb1, Nf1, Gm11199, ENSMUSG00000070354, Evi2a, Adap2, Adap2os, Myo1d, Tmem98, ENSMUSG00000109297, Ccl2, Ccl7, Cct6b, Zfp830, Lig3, Gm11423, Rffl,
Slfn10, ENSMUSG00000064856, AA465934, E230016K23Rik, ENSMUSG00000084666, Tada2a, Acaca, Lhx1, Myo19, Pigw, Usp32, Ppm1d, Mir5110, ENSMUSG00000088184, ENSMUSG00000098943, ENSMUSG00000105025, Cox11, Stxbp4, B230206L02Rik, Ankrd40, Spata20, Acsf2, Mrpl27, Eme1, ENSMUSG00000089404,
Samd14, Pdk2, Itga3, Phb1, Phospho1, Gngt2, Snf8, Ttll6, ENSMUSG00000078706, ENSMUSG00000081249, Nfe2l1, Scrn2, Kpnb1, Gm11594, Arhgap23, Mllt6, Cisd3, Pcgf2, Psmb3, Snora21, Rpl23, B230217C12Rik, Rpl19, Fbxl20, ENSMUSG00000098827,
Pgap3, Mien1, Gm12352, Ormdl3, Lrrc3c, Gm22059, Med24, Nr1d1, Gm12359, Casc3, Rapgefl1, Top2a, Krt10, Krtap1-5, Krtap2-20, Krtap4-25, Krtap4-22, Krt13, Hap1, ENSMUSG00000091478, Acly, Dhx58, Kat2a, Ghdc, Psmc3ip,
Coa3, Psme3, Rundc1, Gm27029, Ptges3l, Vat1, ENSMUSG00000080839, Nbr1, Tmem106a, ENSMUSG00000065944, ENSMUSG00000085594, 4930417O22Rik, Dusp3, Cfap97d1, Hrob, Asb16, Slc25a39, Grn, Gpatch8, Nmt1, Plcd3, Acbd4, Hexim1, Hexim2, Gosr2,
C130046K22Rik, Nsf, Mettl2, LOC115487808, Taco1, ENSMUSG00000085255, Ern1, Snord104, Gm22711, ENSMUSG00000105884, Tex2, ENSMUSG00000083356, 1810010H24Rik, Gm11715, Nol11, Gm11656, Rgs9, Gna13, Gm11696, Prkar1a, Abca8b, Abca9, Abca5, Kcnj2, ENSMUSG00000085324,
Sox9, ENSMUSG00000020624, Slc39a11, Cog1, Vcf1, Cdc42ep4, Gm11736, Btf3-ps13, Grin2c, Fdxr, Mrpl58, Mir3968, Mif4gd, Slc25a19, Grb2, Tmem94, Tsen54, Caskin2, Smim5, Recql5, Sap30bp, Trim47, Acox1, Ten1, Srp68,
Foxj1, Ubald2, Sphk1, Sphkos, Prcd, Snhg16, St6galnac1, Mxra7, Jmjd6, Mettl23, Mfsd11, Srsf2, ENSMUSG00000086902, Snhg20, ENSMUSG00000088529, Mir6516, Sec14l1, Septin9, Gm11734, Tmc6, Tmc8, Gm11724, Cyth1, Usp36, C1qtnf1,
Cbx8, ENSMUSG00000086306, Rnf213, Endov, A930037H05Rik, Reno1, ENSMUSG00000043993, Faap100, Mrpl12, Slc25a10, ENSMUSG00000086929, Npb, Pcyt2, Mafg, Cenpx, Hmga1b, Gm28192, Gm11774, Sectm1b, Ogfod3, Hexd, Narf, Foxk2, Tbcd, Gm12589,
Dtnb, Dnmt3a, Dnajc27, Itsn2, Gm3625, Pfn4, Fam228b, Sf3b6, Atad2b, Hs1bp3, 5033421B08Rik, Gm47391, Ttc32, Osr1, Rdh14, Smc6, Gen1, Nbas, Trib2, ENSMUSG00000097580, Gm36372, Gm36495, Rock2, Slc66a3, Pdia6,
Gm22748, ENSMUSG00000113093, Gm49326, Taf1b, Rrm2, Kidins220, ENSMUSG00000113774, Gm47705, Rnaseh1, Adi1, Trappc12, Gm25408, Lamb1, Dld, Slc26a4, Nampt, Gm47948, Atxn7l1, Polr1f, ENSMUSG00000089043, 9130015A21Rik, Bzw2, Ankmy2, Arl4a, Arl4aos,
Ifrd1, Gm7008, Mir1938, Strn3, Hectd1, Heatr5a, Arhgap5, 1700031P21Rik, ENSMUSG00000064489, ENSMUSG00000064663, Npas3, Gm10465, Eapp, ENSMUSG00000096349, Cfl2, ENSMUSG00000113209, Gm24296, Psma6, Mipol1, Prps1l3, Trappc6b, Pnn, Mia2, Fbxo33, Mis18bp1,
Rps29, ENSMUSG00000099021, ENSMUSG00000105788, ENSMUSG00000106279, Dnaaf2, Nemf, Arf6, ENSMUSG00000052673, Vcpkmt, Atl1, Map4k5, Sav1, Nin, Tmx1, Gm48847, ENSMUSG00000114005, Actr10, Timm9, 2700049A03Rik, ENSMUSG00000113278, 4930404H11Rik, ENSMUSG00000114028, Gm47556, Daam1, Pcnx4,
Gm38170, Six4, Hif1a, Gm39473, Sgpp1, Fntb, Pals1, Rdh11, Zfyve26, 9430078K24Rik, Zfp36l1, ENSMUSG00000097729, Gm47767, Dcaf5, Susd6, Gm47941, Smoc1, Cox16, S2bpcox16, Synj2bp, Gm17191, ENSMUSG00000091947, Med6, Riox1, Gm26571,
Acot2, Eif2b2, Acyp1, Zc2hc1c, Tmed10, Gm47819, Flvcr2, Tgfb3, Gm48008, Gstz1, Pomt2, Slirp, ENSMUSG00000079036, Eif1ad14, Eif1ad10, Tshr, Cep128, Gtf2a1, Flrt2, ENSMUSG00000111885, Zc3h14, Gm47116, 1700064M15Rik, Efcab11, Nrde2,
Gm10432, Gm48382, Ccdc88c, Ppp4r3a, D130020L05Rik, Fbln5, Cpsf2, Ndufb1, Itpk1, Gm47042, Syne3, Gm47648, Gm47672, Bcl11b, Ccdc85c, Yy1, Gm34220, Gm47187, Ppp2r5c, Gm19605, ENSMUSG00000113361, Gm26912, Tecpr2, Cinp, Gm48630,
Gm48632, Gm15996, Klc1, 5033406O09Rik, Inf2, Siva1, Cdca4, ENSMUSG00000113830, Btbd6, Ighv1-67, Esyt2, Gm48079, ENSMUSG00000088797, Sp8, ENSMUSG00000096107, 2810429I04Rik, Gm48838, Asb13, ENSMUSG00000088475, ENSMUSG00000113259, Calm4, Net1, Akr1c20, ENSMUSG00000053499, Gm35413,
Gm47507, Wdr37, Gm48374, Gtpbp4, Gm28155, Dip2c, Gm25496, Lgals8, Ero1b, Gm48445, Gm48455, B3galnt2, Gm47884, Tbce, Ggps1, Arid4b, AW209491, Gli3, B230303A05Rik, A530046M15Rik, Mplkip, Sugct, Cdk13, Vps41, Stard3nl,
Gm42683, Gm18131, Sfrp4, Gpr141, Elmo1, Zscan12, H2ac13, H2bc13, ENSMUSG00000105014, H3c10, H2ac14-ps, ENSMUSG00000105238, H2bc14, H4c11, H1f5, H3c11, H2bc22, H2ac22, ENSMUSG00000106281, Zfp184, Gm11280, H2bc12, H2ac12, ENSMUSG00000104608, H4c9,
H2bc11, H2ac11, ENSMUSG00000105433, Vmn1r210, Gm11333, Abt1, Btn1a1, ENSMUSG00000104750, H3c7, H3c6, H2bc8, H2ac8, ENSMUSG00000104771, H2bc4, H2ac6, ENSMUSG00000104997, Hfe, H1f2, H2ac4, H3c2, ENSMUSG00000106203, H4c1, Slc17a1, Gm11343, Gm23340,
Cmah, ENSMUSG00000084788, Ripor2, Gmnn, BC005537, Acot13, Tdp2, Mrs2, Gm11351, Cdkal1, E2f3, ENSMUSG00000085620, Foxf2, ENSMUSG00000098266, Gmds, ENSMUSG00000113965, Serpinb1c, Gm11382, Serpinb9, Serpinb9d, Serpinb9f, Serpinb9g, 1110046J04Rik, Gm40909, Fam50b,
Eci2, Gm48694, Gm48703, Gm48706, ENSMUSG00000114329, ENSMUSG00000114665, Gm49350, ENSMUSG00000114525, Gm47061, Gm35160, Pak1ip1, A730081D07Rik, Tmem14c, Smim13, Hivep1, Gfod1, Nol7, Ranbp9, Rnf182, Gm20751, Cd83, Gm34276, Jarid2, Mylip, ENSMUSG00000089211,
Nup153, Nhlrc1, 4930471G24Rik, Gm36346, ENSMUSG00000097375, Gm37238, ENSMUSG00000095214, Ptpdc1, Fam120a, Fgd3, Bicd2, Ippk, Tes3-ps, Ogn, Gm48052, Cks2, Gm22806, Secisbp2, Gm37872, Auh, Ror2, Gm48550, Drd1, Sfxn1, 4833439L19Rik,
Faf2, Rnf44, Tspan17, Uimc1, Zfp346, Mxd3, Lman2, B4galt7, Caml, B230219D22Rik, Txndc15, Macroh2a1, Neudnr, Slc25a48, Fbxl21, Hnrnpa0, Idnk, Gm48295, Kif27, Naa35, Isca1, ENSMUSG00000089875, Gm48397, ENSMUSG00000114460, ENSMUSG00000113257,
Zfp367, Cdc14b, 1810034E14Rik, ENSMUSG00000110393, Ptdss1, Mterf3, Zfp712, ENSMUSG00000114516, Zfp458, Zfp595, Gm17039, Gm28044, Zfp953, Zfp58, Zfp729b, Zfp729a, ENSMUSG00000114923, Mtrr, Tent4a, ENSMUSG00000113909, ENSMUSG00000113796, Ndufs6, Mrpl36, Lpcat1, Slc12a7,
Gm8062, Trip13, Brd9, Sdha, Ccdc127, Lrrc14b, Erap1, Gm8278, Arsk, Skic3, Arb2a, ENSMUSG00000114554, ENSMUSG00000114836, Adgrv1, Lysmd3, Cetn3, ENSMUSG00000097793, ENSMUSG00000114372, Gm55122, Gm49223, Ccnh, Vcan, Atg10, Serinc5, Tent2,
Arsb, Gm47210, Lhfpl2, Gm15907, Ap3b1, Gm9776, Gm48287, Tbca, Aggf1, F2rl1, F2r, Gcnt4, Hexb, Enc1, Gm48070, ENSMUSG00000114348, Ankra2, Utp15, Foxd1, 2310005E17Rik, Gm29501, Tnpo1, ENSMUSG00000114282, Cdk7, Gm41043,
ENSMUSG00000114717, Mast4, Gm47851, Nln, Sgtb, Trappc13, Trim23, Shld3, Adamts6, ENSMUSG00000059877, Dimt1, Gm48684, AI197445, ENSMUSG00000093334, Ercc8, Ndufaf2, Pde4d, Mir1904, Gpbp1, Slc38a9, Mtrex, Dhx29, Snx18, Arl15, Ndufs4,
Fst, Itga2, Itga1, Gm49395, Parp8, Gm5200, Hcn1, Mrps30, ENSMUSG00000097411, Nnt, ENSMUSG00000116207, Tmem267, 3110070M22Rik, 1700074H08Rik, Hmgcs1, Nim1k, ENSMUSG00000114369, Rpp14, Pdhb, Kctd6, Ptprg, Gm48267, ENSMUSG00000084541, Atxn7, Thoc7,
Il3ra, Oxsm, Gm47794, Ngly1, Rarb, Gm48162, Nr1d2, Nudt13, ENSMUSG00000114937, Anxa7, Sec24c, Chchd1, ENSMUSG00000097577, Zswim8, Camk2g, Gm30108, Vcl, Adk, Vdac2, Comtd1, A430057M04Rik, Gm37590, Lrmda, Dlg5, Gm47907,
4930572O13Rik, Gm26660, Gm32307, Mir3075, Zcchc24, Slmap, Dennd6a, Pde12, ENSMUSG00000096052, Mir7672, Arhgef3, Tasor, Ccdc66, Wnt5a, Gm48004, Actr8, Tkt, ENSMUSG00000114553, Rft1, Mustn1, Itih1, Nek4, Glt8d1, Spcs1, Pbrm1,
Gnl3, Uqcc5, Nisch, Tnnc1, Bap1, Phf7, Gm49252, Ankrd28, Dph3, Oxnad1, Ncoa4, Timm23, Parg, Ercc6, 3425401B19Rik, Gm28651, Arhgap22, Mapk8, Ldb3, Ccser2, Gpr15lg, Ghitm, ENSMUSG00000114196, ENSMUSG00000089901, Gm17173,
Ero1a, Psmc6, Styx, ENSMUSG00000115275, Gm49125, 4933425B07Rik, Gm49319, Gmfb, Cgrrf1, ENSMUSG00000061510, Samd4, ENSMUSG00000115100, ENSMUSG00000115410, Gm18811, Gch1, Mapk1ip1l, ENSMUSG00000114977, Dlgap5, Gm48986, Atg14, 4930538L07Rik, 4930447J18Rik, Tmem260, Gm49156, Ttc5,
Ccnb1ip1, Parp2, Rpph1, Osgep, Apex1, Gm49342, Pnp, Rnase10, Rnase11, Rnase4, Ang, Mettl17, Zfp219, Gm49086, Tox4, Rab2b, Mettl3, Gm26328, Abhd4, Oxa1l, Mrpl52, ENSMUSG00000096030, Lrp10, ENSMUSG00000115767, Prmt5,
Haus4, Psmb5, Ppp1r3e, Pabpn1, ENSMUSG00000100162, Gm23596, ENSMUSG00000115125, Dhrs4, Emc9, Rnf31, Psme2, Tm9sf1, Gm49747, Tinf2, Gm49067, Cbln3, Khnyn, Gzmb, Parp4, Cpap, Pspc1, Zmym2, Gm8971, Eef1akmt1, 1700039M10Rik,
Sap18, Mir3077, Micu2, ENSMUSG00000097303, Phf11d, Spata13, Ebpl, Kpna3, ENSMUSG00000102151, Serpine3, Wdfy2, Mir8098, Ctsb, Extl3, Zfp395, Nuggc, Scara5, Esco2, Ccdc25, Clu, 1700001G11Rik, ENSMUSG00000114618, ENSMUSG00000057913, Gm38409, Mir6539,
Stc1, ENSMUSG00000114833, Ccar2, Pdlim2, Nudt18, Fhip2b, Xpo7, Gm49293, Gm41206, Rb1, Itm2b, Esd, Rubcnl, Cog3, Tpt1, Gm4285, Gtf2f2, Gpalpp1, Nufip1, Tsc22d1, Gm30246, Ccdc122, Lacc1, Gm49003, Dnajc15,
Akap11, Dgkh, Vwa8, Kbtbd7, Wbp4, Elf1, Sugt1, Diaph3, Tdrd3, Gm48922, Gm9275, Pibf1, Dis3, Gm41230, Commd6, ENSMUSG00000088971, Gm34643, Fbxl3, ENSMUSG00000115762, Ndfip2, Spry2, Gpc6, Dzip1, Ipo5, Farp1,
Gm49031, Dock9, Clybl, ENSMUSG00000115652, Pcca, Tmtc4, Selenop, Ccdc152, Gm22031, Rimoc1, Gm2093, Oxct1, ENSMUSG00000087221, Ttc33, ENSMUSG00000087532, Gm2150, Gm20957, Gm16311, ENSMUSG00000088749, Gm38282, Nup155, Cplane1, Gm37310, Slc1a3, Nadk2,
Lmbrd2, Skp2, Dnajc21, Gm17044, Amacr, Tars1, Npr3, Gm5144, 1700047G03Rik, Sub1, ENSMUSG00000115356, Mtmr12, Gm41277, Basp1, Ank, ENSMUSG00000115543, Otulin, Otulinl, ENSMUSG00000115161, Trio, Marchf6, 4930592A05Rik, Laptm4b, Rpl30, ENSMUSG00000115685,
Rida, Pop1, Vps13b, Cox6c, Fbxo43, Gm34150, ENSMUSG00000115537, Gm34529, Gm35019, Gm8705, Klf10, 2310043O21Rik, Atp6v1c1, Baalc, Dpys, Oxr1, ENSMUSG00000097232, Sybu, Trps1, Mir1907, ENSMUSG00000115563, Eif3h, Rad21, ENSMUSG00000115761, Tnfrsf11b,
ENSMUSG00000115657, Dscc1, Deptor, Gm9920, Sntb1, ENSMUSG00000115200, Gm49211, Zhx2, Zhx1, Gm29394, Gm23475, Gm22488, Rnf139, Gm49356, Ndufb9, Tatdn1, Gm7691, Trib1, Lratd2, ENSMUSG00000097493, Pvt1, ENSMUSG00000098998, ENSMUSG00000098308, ENSMUSG00000101167, Cyrib,
Asap1, Ccn4, Chrac1, Ago2, ENSMUSG00000115693, Dennd3, Slc45a4, Them6, Lynx1, Gm28113, Zc3h3, Zfp707, ENSMUSG00000116120, Sack1h, Scrib, Plec, ENSMUSG00000088128, Parp10, Smpd5, Exosc4, Gpaa1, Sharpin, Maf1, Hgh1, Mroh1
